# GOBP_DISRUPTION_OF_ANATOMICAL_STRUCTURE_IN_ANOTHER_ORGANISM

Organism: Mus musculus
Source: MSigDB 2026.2.Mm, GO biological process

disruption of anatomical structure in another organism

Members (116):
- Cxcl5 (C-X-C motif chemokine ligand 5)
- C1s2 (complement component 1, s subcomponent 2)
- Defa2 (defensin, alpha, 2)
- Gbp5 (guanylate binding protein 5)
- Csnk2b (casein kinase 2, beta polypeptide)
- Cxcl10 (C-X-C motif chemokine ligand 10)
- Romo1 (reactive oxygen species modulator 1)
- Usp7 (ubiquitin specific peptidase 7)
- C8a (complement component 8, alpha polypeptide)
- Bad (BCL2-associated agonist of cell death)
- F2 (coagulation factor II)
- Defb30 (defensin beta 30)
- Defa34 (defensin, alpha, 34)
- Lyz2 (lysozyme 2)
- Defa24 (defensin, alpha, 24)
- Defa22 (defensin, alpha, 22)
- Lyz3 (lysozyme 3)
- Ccl1 (C-C motif chemokine ligand 1)
- Gbp7 (guanylate binding protein 7)
- Lgals3 (lectin, galactose binding, soluble 3)
- Pi4ka (phosphatidylinositol 4-kinase alpha)
- Irgm2 (immunity-related GTPase family M member 2)
- C8g (complement component 8, gamma polypeptide)
- Nlrp6 (NLR family, pyrin domain containing 6)
- Cxcl9 (C-X-C motif chemokine ligand 9)
- Defa41 (defensin, alpha, 41)
- Hc (hemolytic complement)
- Defa5 (defensin, alpha, 5)
- Defa30 (defensin, alpha, 30)
- Myd88 (myeloid differentiation primary response gene 88)
- Ccl27a (C-C motif chemokine ligand 27A)
- Rpl30 (ribosomal protein L30)
- Gzmk (granzyme K)
- H2bc21 (H2B clustered histone 21)
- Cxcl13 (C-X-C motif chemokine ligand 13)
- Ctsg (cathepsin G)
- Nts (neurotensin)
- Dao (D-amino acid oxidase)
- Ccl22 (C-C motif chemokine ligand 22)
- Masp1 (MBL associated serine protease 1)
- Defa21 (defensin, alpha, 21)
- Kng1 (kininogen 1)
- Cxcl12 (C-X-C motif chemokine ligand 12)
- Defa17 (defensin, alpha, 17)
- C2 (complement C2)
- Defb36 (defensin beta 36)
- Defa31 (defensin, alpha, 31)
- Cfb (complement factor B)
- F2rl1 (F2R like trypsin receptor 1)
- Elane (elastase, neutrophil expressed)
- Cst11 (cystatin 11)
- Ccl25 (C-C motif chemokine ligand 25)
- Cxcl1 (C-X-C motif chemokine ligand 1)
- Cxcl14 (C-X-C motif chemokine ligand 14)
- Ppbp (pro-platelet basic protein)
- Lyz1 (lysozyme 1)
- Ccl21a (C-C motif chemokine ligand 21 (serine))
- C1rb (complement component 1, r subcomponent B)
- Hamp (hepcidin antimicrobial peptide)
- Defb20 (defensin beta 20)
- Bcl2l11 (BCL2 like 11)
- Ccl21b (C-C motif chemokine ligand 21B (leucine))
- Defa27 (defensin, alpha, 27)
- Ccl20 (C-C motif chemokine ligand 20)
- Mpo (myeloperoxidase)
- C1ra (complement component 1, r subcomponent A)
- C3 (complement component 3)
- Defa29 (defensin, alpha, 29)
- Defa23 (defensin, alpha, 23)
- Trem3 (triggering receptor expressed on myeloid cells 3)
- Pglyrp4 (peptidoglycan recognition protein 4)
- Defa3 (defensin, alpha, 3)
- Pglyrp3 (peptidoglycan recognition protein 3)
- Gbp2 (guanylate binding protein 2)
- Defa20 (defensin, alpha, 20)
- Gapdh (glyceraldehyde-3-phosphate dehydrogenase)
- Scnn1b (sodium channel, nonvoltage-gated 1 beta)
- Tusc2 (tumor suppressor 2, mitochondrial calcium regulator)
- Gm17416 (predicted gene, 17416)
- Gbp2b (guanylate binding protein 2b)
- Defb21 (defensin beta 21)
- Mbl2 (mannose-binding lectin (protein C) 2)
- Rps19 (ribosomal protein S19)
- Hmgn2 (high mobility group nucleosomal binding domain 2)
- C9 (complement component 9)
- Trem1 (triggering receptor expressed on myeloid cells 1)
- Pglyrp1 (peptidoglycan recognition protein 1)
- Pim1 (Pim1, proto-oncogene, serine/threonine kinase)
- Ccl19 (C-C motif chemokine ligand 19)
- Igtp (interferon gamma induced GTPase)
- Masp2 (MBL associated serine protease 2)
- Defa25 (defensin, alpha, 25)
- Defa26 (defensin, alpha, 26)
- AI182371 (expressed sequence AI182371)
- Ccl17 (C-C motif chemokine ligand 17)
- Gbp3 (guanylate binding protein 3)
- Pcyox1l (prenylcysteine oxidase 1 like)
- Defa40 (defensin, alpha, 40)
- Kng2 (kininogen 2)
- Prf1 (perforin 1 (pore forming protein))
- Ccl8 (C-C motif chemokine ligand 8)
- Tac1 (tachykinin 1)
- Arg1 (arginase, liver)
- Ltf (lactotransferrin)
- C7 (complement component 7)
- Ncf1 (neutrophil cytosolic factor 1)
- C8b (complement component 8, beta polypeptide)
- Nppb (natriuretic peptide type B)
- Sfn (stratifin)
- Defa28 (defensin, alpha, 28)
- Ccl28 (C-C motif chemokine ligand 28)
- Hamp2 (hepcidin antimicrobial peptide 2)
- C1s1 (complement component 1, s subcomponent 1)
- Pomc (pro-opiomelanocortin-alpha)
- Defa35 (defensin, alpha, 35)
- C6 (complement component 6)

Exact source: GO:0141060
